HOXB5 (homeobox B5)
Homo sapiens, GTRD 20.06

Method: at least one ChIP-seq meta-cluster of the factor in the promoter, -1000 to +100 bp from the transcription start site

Bound genes (3):
- DENND4A (DENN domain containing 4A)
- KDM5A (lysine demethylase 5A)
- Y_RNA
